Transcription factor: Aire (autoimmune regulator)
Organism: Mus musculus
Source: TFLink, small- and large-scale evidence

Targets (4224):
1110004F10Rik 1600014C23Rik 1700113H08Rik 1810062G17Rik 2010315B03Rik 2210016L21Rik 2310022A10Rik 2310033P09Rik 2310057M21Rik 2610021A01Rik 2810021J22Rik 2810408A11Rik 3110001I22Rik 4921508M14Rik 4930524J08Rik 4930595D18Rik 4933427D14Rik 4933430I17Rik 6330409D20Rik 6430548M08Rik 6430550D23Rik 6820408C15Rik 9130230L23Rik AA474408 Aacs
Aamdc Aamp Aar2 Aars2 Aarsd1 Aatf Abca7 Abcb10 Abcb6 Abcb7 Abcc4 Abcd3 Abcd4 Abce1 Abcf2 Abcf3 Abhd10 Abhd11 Abhd12 Abhd13 Abhd14a Abhd14b Abhd17b Abhd18 Abhd4
Abhd8 Abi1 Ablim1 Abraxas2 Abt1 Abtb3 Acaa1a Acad10 Acad11 Acad8 Acadl Acadsb Acap2 Acat2 Acbd3 Acbd4 Acbd5 Acd Acer2 Ache Acot13 Acox3 Acp2 Acsl3 Acss2
Actl6a Actn2 Actn3 Actn4 Actr2 Actr6 Acvr1b Acy1 Acyp1 Adam17 Adamts6 Adamtsl2 Adamtsl4 Adap1 Adgb Adgrg1 Adgrl2 Adh6a Adipor2 Adk Adm Adnp2 Ado Adpgk Adprm
Adprs Adra1b Adsl Adss2 Aebp2 Afap1 Afdn Afg1l Afg2a Afmid Aga Agbl5 Agfg1 Aggf1 Agk Ago2 Ago3 Agpat5 Agtrap Ahcyl1 Ahcyl2 Ahdc1 Ahi1 Aida Aif1
Aifm1 Aig1 Aim2 Aimp1 Aimp2 Aire Airim Akap1 Akap11 Akap13 Akip1 Akirin1 Akirin2 Akr1a1 Akr1c13 Akt2 Akt3 Alad Alcam Aldh3b1 Aldoa Alg1 Alg2 Alg5 Alg6
Alg9 Alkbh1 Alkbh4 Alkbh5 Alkbh7 Alkbh8 Alox12e Als2 Alyref Ambra1 Amdhd2 Amn1 Ampd2 Amz2 Anapc10 Anapc11 Anapc13 Anapc2 Anapc4 Anapc7 Angpt1 Ankib1 Ankle2 Ankrd1 Ankrd12
Ankrd13c Ankrd22 Ankrd24 Ankrd35 Ankrd37 Ankrd39 Ankrd40 Ankrd42 Ankrd65 Ankrd9 Ankzf1 Antkmt Anxa1 Anxa10 Anxa5 Anxa6 Anxa7 Aoc1 Aox4 Ap1ar Ap1g1 Ap1m2 Ap1s1 Ap2b1 Ap2s1
Ap3d1 Ap3m1 Ap4e1 Ap4m1 Ap4s1 Ap5b1 Apaf1 Apbb2 Apbb3 Apc Aph1a Api5 Apoo Apool Appl1 Appl2 Arap1 Arb2a Arel1 Arfgap1 Arfgap3 Arfip1 Arhgap1 Arhgap24 Arhgap26
Arhgap27 Arhgap32 Arhgdib Arhgef1 Arhgef10l Arhgef12 Arhgef16 Arhgef7 Arid1a Arid3a Arid3b Arid4b Arih1 Ark2c Ark2n Arl1 Arl14ep Arl16 Arl3 Arl4a Arl4c Arl5a Arl5b Arl6 Arl6ip4
Arl8a Arl8b Armc1 Armc6 Armc7 Armc9 Armh3 Arpc1a Arpc2 Arpc3 Arrb2 Arrdc1 Arsg Arsk Asap1 Asb1 Asb15 Asb3 Asb6 Asf1a Ash1l Ash2l Asl Asns Asnsd1
Asrgl1 Asxl1 Atad1 Atad2b Atad3a Atad5 Atf5 Atf6 Atf7 Atf7ip Atg101 Atg13 Atg14 Atg16l1 Atg16l2 Atg2a Atg3 Atg4c Atg4d Atg5 Atg7 Atg9a Atl2 Atn1 Atp1a1
Atp1a4 Atp1b1 Atp1b3 Atp2c1 Atp5f1c Atp5f1d Atp5f1e Atp5if1 Atp5mc2 Atp5mc3 Atp5mf Atp5mj Atp5pb Atp6v0b Atp6v0d1 Atp6v0e2 Atp6v1b2 Atp6v1d Atp6v1e1 Atp6v1g2 Atp6v1h Atp8b1 Atp8b4 Atp9b Atpaf2
Atpsckmt Atr Atraid Atrnl1 Atxn2 Atxn2l Atxn7 Atxn7l1 Atxn7l2 Atxn7l3 AU040320 AU041133 Aup1 Aurka Avl9 B3galnt2 B3galt6 B3gnt4 B4galt5 B9d1 Babam1 Bacc1 Bach1 Bag1 Bag6
Bahcc1 Baiap2 Bap1 Batf Bax Baz1a Bbc3 Bbof1 BC029722 BC051142 Bccip Bcl2a1c Bcl2l11 Bcl2l12 Bcl2l13 Bcl2l15 Bcl3 Bclaf3 Bdp1 Bet1 Bet1l Bfar Bicd1 Bicdl1 Bin3
Birc2 Birc3 Birc5 Blcap Blmh Bloc1s2 Bloc1s4 Blzf1 Bmal2 Bmf Bmp2 Bmp2k Bmpr1a Bms1 Bnip1 Bnip2 Bod1 Bod1l Bok Bop1 Borcs8 Bphl Bpifc Bpnt1 Brap
Brca2 Brd10 Brd2 Bri3 Brinp3 Brix1 Brk1 Brms1 Brox Bscl2 Bsdc1 Bsg Btaf1 Btbd3 Btbd8 Btg1 Btla Btrc Bzw1 C1d C1galt1 C1qbp C1s1 C2cd2 C2cd2l
C2cd5 C3 C8g Ca13 Ca7 Caap1 Cabin1 Cables1 Cabyr Cacfd1 Cactin Cacybp Cadm1 Cage1 Calm1 Calm2 Calm3 Calu Camk2a Caml Camta1 Cap1 Capn5 Capns1 Capzb
Carhsp1 Carinh Carm1 Carmil3 Cars1 Caskin2 Casp1 Casp3 Casp4 Casp8 Castor1 Casz1 Catspere2 Cbarp Cbfa2t2 Cbfa2t3 Cbl Cblc Cbln3 Cbr2 Cbr4 Cbx1 Cbx5 Cbx7 Cby1
Cc2d1b Ccdc124 Ccdc126 Ccdc127 Ccdc134 Ccdc138 Ccdc157 Ccdc162 Ccdc163 Ccdc174 Ccdc181 Ccdc186 Ccdc191 Ccdc30 Ccdc43 Ccdc51 Ccdc62 Ccdc71 Ccdc77 Ccdc80 Ccdc85c Ccdc86 Ccdc87 Ccdc88a Ccdc9
Ccdc93 Ccdc97 Ccdc9b Cchcr1 Ccl27a Ccl5 Ccna2 Ccnc Ccnf Ccni Ccnl2 Ccno Ccnt1 Ccnyl1 Ccp110 Ccpg1 Ccr2 Ccr4 Ccrl2 Ccs Ccser2 Cct3 Cct4 Cct5 Cct8
Cd320 Cd40 Cd63 Cd70 Cdadc1 Cdc123 Cdc23 Cdc25b Cdc26 Cdc37l1 Cdc40 Cdc42 Cdc42bpb Cdc5l Cdc6 Cdca4 Cdca5 Cdca8 Cdcp1 Cdhr5 Cdin1 Cdip1 Cdk11b Cdk13 Cdk16
Cdk2 Cdk20 Cdk2ap1 Cdk5 Cdk5rap1 Cdk6 Cdk7 Cdk8 Cdkal1 Cdkl2 Cdkl3 Cdkn1a Cdkn1b Cdkn2aip Cdkn2d Cdnf Cdr2 Cds2 Cdt1 Cdv3 Cebpd Cebpz Celsr1 Cenpc1 Cenpf
Cenpi Cenpk Cenpl Cenpn Cenpo Cenpu Cep104 Cep112 Cep120 Cep162 Cep290 Cep57 Cep63 Cep76 Cep83 Cers3 Ces1d Cfap20 Cfap210 Cfap300 Cfap45 Cfap52 Cfap53 Cfap54 Cfap57
Cfap61 Cfb Cfl1 Cggbp1 Chac1 Chac2 Chaf1a Chchd1 Chchd7 Chd3 Chd6 Chd8 Chd9 Chdh Chfr Chi3l1 Chid1 Chil5 Chmp2a Chmp2b Chmp4b Chmp5 Chmp6 Chmp7 Chpf
Chrac1 Chst11 Chst12 Chst8 Chsy1 Chsy3 Chtf8 Churc1 Ciao3 Ciapin1 Ciart Cib1 Cibar2 Cimap3 Cinp Cip2a Cipc Cirsr Cisd3 Ciz1 Ckmt1 Clasrp Clca3b Clcc1 Clcn7
Cldn12 Cldn13 Cldn4 Cldnd1 Clic5 Clk2 Cln5 Clns1a Clp1 Clpb Clptm1l Clpx Clta Clu Cluh Clybl Cmc2 Cmss1 Cmtm7 Cmtr2 Cnbp Cnih1 Cnih4 Cnksr1 Cnn3
Cnot11 Cnot12 Cnot2 Cnot7 Cnot9 Cnpy3 Cnpy4 Cntln Cntrl Cntrob Coa4 Coa5 Coa7 Cog2 Cog3 Cog4 Cog6 Cog7 Cog8 Coil Col12a1 Col15a1 Col17a1 Colgalt1 Commd1
Commd1b Commd2 Commd5 Commd7 Commd9 Copa Copb1 Copb2 Cope Copg1 Cops2 Cops4 Cops5 Cops6 Cops8 Coq4 Coq5 Coq8a Coq8b Coq9 Coro1b Coro7 Cox10 Cox11 Cox14
Cox16 Cox17 Cox4i1 Cox5a Cox5b Cox5b-ps Cox6a1 Cox6c Cox7a1 Cox7a2 Cox8a Coxfa4l3 Cpd Cpeb2 Cpeb3 Cpne1 Cpsf1 Cpsf3 Cpsf4 Crbn Crcp Creb1 Creb3 Crem Crip2
Crispld2 Crk Crls1 Crnkl1 Crocc Crp Crtc2 Cry1 Cry2 Cryz Csde1 Cse1l Csf1 Csnk1a1 Csnk1g1 Csnk1g2 Csnk1g3 Csnk2b Cspg4b Cspp1 Csrnp1 Csrnp2 Cstf1 Cstf2t Ctbp2
Ctdp1 Ctnna1 Ctnnb1 Ctnnbl1 Ctnnd1 Ctps1 Ctr9 Ctsa Ctss Cttnbp2nl Ctu2 Cuedc2 Cul2 Cul3 Cul4b Cul7 Cul9 Cwc15 Cwf19l1 Cwf19l2 Cx3cl1 Cxxc1 Cyb561 Cyb561a3 Cyb561d1
Cyb561d2 Cyb5b Cyfip1 Cyp1b1 Cyp20a1 Cyp2j9 Cyp39a1 Cyp4f13 Cyp4v3 Cyp7b1 Cyren Cyria Cyth1 Cyth2 D16Ertd472e D17H6S53E D3Ertd751e D630039A03Rik Dad1 Dag1 Daglb Dap3 Dars2 Dazap1 Dbi
Dbnl Dbr1 Dcaf1 Dcaf10 Dcaf11 Dcaf17 Dcakd Dcp2 Dctn1 Dctn5 Dctpp1 Dcun1d5 Dda1 Ddb1 Ddhd1 Ddhd2 Ddit3 Ddost Ddr1 Ddrgk1 Ddx10 Ddx11 Ddx18 Ddx20 Ddx23
Ddx24 Ddx31 Ddx39a Ddx41 Ddx47 Ddx49 Ddx51 Ddx55 Ddx56 Def6 Def8 Defb1 Defb6 Dele1 Dennd11 Dennd4b Dennd4c Derl2 Derl3 Derpc Desi1 Desi2 Det1 Dffb Dgat1
Dgcr2 Dgcr6 Dgcr8 Dgkz Dhps Dhrs11 Dhrs13 Dhrs3 Dhrs7b Dhrs9 Dhx32 Dhx33 Dhx34 Dhx37 Dhx58 Dhx8 Dhx9 Dido1 Dimt1 Dip2a Dipk1a Dis3 Dis3l2 Dld Dlg1
Dlg3 Dlgap3 Dlgap4 Dmac2 Dmpk Dmxl1 Dnaaf1 Dnaaf10 Dnaaf19 Dnaaf2 Dnaaf4 Dnaaf5 Dnah2 Dnah5 Dnai1 Dnai2 Dnai4 Dnai7 Dnaja3 Dnaja4 Dnajb11 Dnajb14 Dnajc12 Dnajc14 Dnajc15
Dnajc16 Dnajc17 Dnajc19 Dnajc2 Dnajc22 Dnajc24 Dnajc3 Dnajc7 Dnajc8 Dnajc9 Dnali1 Dnase1l1 Dnase2a Dnlz Dnm2 Dnm3 Dnmt1 Dnttip2 Dock4 Dohh Dot1l Dpf2 Dpm1 Dpm2 Dpp3
Dpp8 Dpy19l3 Dpy19l4 Dpy30 Dpysl2 Dram1 Drap1 Drc5 Drg1 Dsc2 Dsel Dtl Dtnb Dtymk Duox2 Duoxa2 Dus1l Dus2 Dusp11 Dusp16 Dusp28 Dusp5 Dusp6 Dusp8 Dvl2
Dxo Dym Dync2h1 Dync2i1 Dynlrb2 Dynlt2b Dyrk1a Dyrk2 Dzank1 Dzip3 E130114P18Rik E130116L18Rik E2f3 Eaf1 Eapp Ebag9 Ebf2 Ebna1bp2 Ebpl Ecd Ecpas Ect2 Edc4 Edem1 Edem2
Edf1 Eea1 Eef1akmt1 Eef1akmt2 Eef1akmt3 Eef1b2 Eef2 Efcab14 Efcab7 Efcab8 Efcab9 Efnb2 Eftud2 Egf Ehbp1 Ehbp1l1 Ehd1 Ehd4 Ehmt1 Eid2b Eif2a Eif2b1 Eif2b2 Eif2b4 Eif2b5
Eif2s1 Eif2s3x Eif3a Eif3b Eif3f Eif3k Eif3l Eif4a3 Eif4e Eif4e2 Eif4enif1 Eif4h Eif5a Eif5b Elac2 Elavl1 Elf1 Elf2 Elf3 Elk4 Eloa Elob Eloc Elovl5 Elp2
Elp3 Elp6 Emc1 Emc3 Emc4 Emc7 Emc8 Emd Eme1 Emg1 Eml4 Eml6 Emp1 Emsy Endod1 Endov Engase Enkur Eno2 Enox2 Ensa Enthd1 Entpd5 Entpd6 Entpd7
Epb41l4b Epb41l5 Epg5 Epn1 Eprs1 Eps15l1 Eps8 Eps8l2 Eral1 Erap1 Erbb3 Erbin Erc1 Ercc1 Ercc4 Ercc6 Ergic1 Ergic3 Erh Eri1 Eri3 Erich1 Erlec1 Erlin1 Ermp1
Erp29 Errfi1 Esco1 Esf1 Espl1 Espn Esrp1 Esrp2 Esrra Ess2 Esyt2 Etfb Etfrf1 Etnk1 Etv3 Etv5 Evc Evi5 Evi5l Evpl Ewsr1 Exd2 Exoc2 Exoc3 Exoc5
Exoc7 Exoc8 Exog Exosc1 Exosc4 Exosc7 Exosc8 Exosc9 Exph5 Extl2 Extl3 Ezh1 Ezh2 F11 Fa2h Fabp5 Fabp9 Faf1 Faf2 Fahd2a Faim Fam114a2 Fam117a Fam120b Fam149b
Fam151b Fam162a Fam168a Fam187a Fam187b Fam193a Fam20c Fam216a Fam219a Fam219b Fam222b Fam227a Fam229b Fam234a Fam32a Fam50a Fam76a Fam8a1 Fam90a1b Fam98a Fam98b Fancc Fancd2 Fance Fancm
Fank1 Far1 Farp1 Farp2 Farsa Farsb Fas Fasn Fastk Fastkd2 Fastkd3 Fastkd5 Fate1 Fau Fbf1 Fbxl18 Fbxl3 Fbxl7 Fbxl9 Fbxo22 Fbxo25 Fbxo30 Fbxo36 Fbxo45 Fbxo46
Fbxo6 Fbxw17 Fbxw2 Fbxw4 Fbxw5 Fbxw7 Fcf1 Fcgbp Fchsd1 Fchsd2 Fdx2 Fdxacb1 Fdxr Fem1b Fem1c Fen1 Fgd4 Fgf9 Fhad1 Fhip1a Fhip2a Fhit Fibp Fitm2 Fkbp15
Fkbp1a Fkbp3 Fktn Flad1 Flrt3 Flt3l Flvcr1 Flywch1 Fmo5 Fmr1 Fnbp1 Fnbp4 Fndc3a Fnip2 Fntb Foxa1 Foxc1 Foxg1 Foxk2 Foxn1 Foxn3 Foxo3 Foxo6 Foxq1 Fpgs
Fra10ac1 Frg1 Frmd5 Frs2 Fstl3 Ftl1 Fto Fuca1 Fuca2 Fuom Furin Fuz Fxr1 Fxr2 Fyb1 Fyttd1 Fzd10 Fzr1 G2e3 G430095P16Rik G6pc3 Gaa Gabarapl2 Gadd45a Gadd45g
Gak Gale Galk2 Galnt10 Gan Gapdh Gar1 Gars1 Gas7 Gatad2b Gatb Gatc Gatd1 Gatd3a Gba1 Gba2 Gbp10 Gbp5 Gbp6 Gbp7 Gbp8 Gcc1 Gcc2 Gcdh Gda
Gde1 Gdi1 Gdi2 Gdpd1 Gdpgp1 Gemin5 Gemin7 Gen1 Get1 Get4 Gfod2 Gfus Gga1 Gga2 Gga3 Ggact Ggct Ggcx Ggnbp1 Ggps1 Ggt5 Ghdc Gid4 Gid8 Gigyf2
Ginm1 Gins1 Gins4 Gipc1 Git2 Gjb3 Gk5 Gle1 Glg1 Glipr1 Glod4 Glrx2 Glrx3 Glrx5 Gls Glt28d2 Glt8d1 Glyr1 Gm10382 Gm10549 Gm10699 Gm10717 Gm10941 Gm11146 Gm11172
Gm17545 Gm20390 Gm20403 Gm20441 Gm20458 Gm20518 Gm20715 Gm21974 Gm26920 Gm26938 Gm26965 Gm27029 Gm28036 Gm28041 Gm28043 Gm28047 Gm28557 Gm28778 Gm29394 Gm37240 Gm37389 Gm42878 Gm42957 Gm43302 Gm43552
Gm44503 Gm4841 Gm49342 Gm49486 Gm5111 Gm5148 Gm527 Gm5444 Gm5447 Gm5464 Gm5617 Gm826 Gm9945 Gmcl1 Gmeb2 Gmfb Gmnc Gna11 Gnai2 Gnas Gnb1 Gnb1l Gng7 Gnl3 Gnpat
Gnpda2 Golga1 Golga2 Golga3 Golga7 Gopc Gorab Gorasp1 Gorasp2 Gosr1 Gpaa1 Gpalpp1 Gpank1 Gpat3 Gpat4 Gpatch1 Gpatch2l Gpatch3 Gpatch4 Gpatch8 Gpd1l Gpd2 Gphr Gpi1 Gpkow
Gpld1 Gpn2 Gpn3 Gpr146 Gpr157 Gprin3 Gps2 Gpx1 Gpx4 Gramd1b Gramd1c Gramd2a Grb2 Grcc10 Grhl2 Grina Grk4 Grn Grpel1 Gsdmd Gsk3a Gss Gstcd Gstm4 Gsto2
Gstt3 Gstz1 Gtf2a1 Gtf2b Gtf2e1 Gtf2e2 Gtf2f2 Gtf2h1 Gtf2h2 Gtf2h3 Gtf2h4 Gtf2h5 Gtf2i Gtf3c3 Gtf3c4 Gtf3c5 Gtpbp2 Gtpbp3 Gtse1 Guk1 Gusb Gzf1 H13 H1f1 H1f3
H1f4 H1f7 H1f8 H2-DMb2 H2-T24 H2ac11 H2ac13 H2ac22 H2ac23 H2ac25 H2ac4 H2ac6 H2ac7 H2ac8 H2ax H2az1 H2az2 H2bc7 H3-3a H3c2 H4c1 H6pd Hacl1 Hal Harbi1
Has2 Haspin Hat1 Haus2 Haus4 Haus5 Haus6 Haus8 Hbs1l Hcar2 Hccs Hcfc1 Hdac10 Hdac5 Hdgf Hdgfl2 Hdhd2 Heatr1 Heatr3 Heatr6 Hebp2 Hectd3 Helb Helq Hemk2
Henmt1 Herc1 Herc2 Herc3 Hes6 Hexd Hexim2 Hgh1 Hgs Hibch Hif1a Higd1a Hilpda Hinfp Hint3 Hipk1 Hist1h2ap Hivep1 Hivep3 Hjurp Hlx Hmbox1 Hmgb1 Hmgcr Hmgn2
Hmgn3 Hmgxb3 Hmmr Hnrnpa1 Hnrnpa3 Hnrnpab Hnrnpd Hnrnpf Hnrnpu Homer1 Hopx Hoxa1 Hoxd3 Hp1bp3 Hpcal1 Hpdl Hprt1 Hps1 Hps3 Hps5 Hs2st1 Hs6st1 Hsbp1 Hsd17b7 Hsdl1
Hsf1 Hsp90aa1 Hspa13 Hspa14 Hspa8 Hspb1 Hspbap1 Hspbp1 Hspd1 Htra1 Htra2 Hunk Hus1 Huwe1 Hyal2 Hycc2 Hyls1 Hyou1 Iba57 Ice1 Ice2 Id3 Idh1 Idh3b Idh3g
Ido1 Ier3ip1 Ifi204 Ifi211 Ifi30 Ifi35 Ifih1 Ifitm3 Ifnar1 Ifnar2 Ifnl3 Ifnlr1 Ifrd2 Ift122 Ift172 Ift20 Ift22 Ift27 Ift46 Ift52 Ift56 Ift70b Ift74 Ift80 Ift88
Igbp1 Igf1 Igf2r Ighmbp2 Igsf9b Igtp Ikbip Ikbke Ikzf5 Il11ra1 Il17rb Il18r1 Il1r2 Il1rn Il23a Il23r Il2ra Il4i1 Il6ra Ildr1 Ilf3 Ilk Ilkap Impa1 Inava
Inca1 Inf2 Ing3 Ing4 Ing5 Inhca Inip Ino80b Ino80c Inpp4a Inpp5e Inpp5k Inppl1 Insig1 Insig2 Insr Ints1 Ints12 Ints14 Ints2 Ints3 Ints4 Ints5 Ints6 Ints7
Ints9 Ipmk Ipo11 Ipo13 Ipo7 Ipo9 Ipp Ippk Iqank1 Iqcc Iqck Iqgap1 Irak1bp1 Irak2 Ireb2 Irf1 Irf2bpl Irf3 Irf5 Irf8 Irf9 Irgm1 Irgm2 Isca1 Iscu
Isg20 Isg20l2 Isl1 Ist1 Isy1 Itfg1 Itga3 Itga6 Itgav Itgb1 Itgb1bp1 Itgb3 Itgb3bp Itgb6 Itln1 Itm2b Itpa Itpk1 Itpr3 Itprip Itpripl1 Iws1 Jade1 Jak1 Jak2
Jarid2 Jmjd1c Josd2 Jpt1 Jtb Jup Kansl3 Kat14 Katnb1 Kbtbd2 Kbtbd4 Kbtbd7 Kcnh4 Kcnma1 Kcnq1 Kctd12 Kctd13 Kctd15 Kctd3 Kctd5 Kdm1a Kdm1b Kdm4a Kdm4d Kdm5b
Kdm5c Kdm6b Kdsr Khdrbs1 Khnyn Kif11 Kif13b Kif15 Kif16b Kif18a Kif1c Kif23 Kif26a Kif3a Kif3b Kif5b Kif5c Kif9 Kifbp Kifc1 Kifc5b Kin Kit Kiz Klc2
Klf10 Klf13 Klf5 Klhdc10 Klhdc4 Klhdc8b Klhl11 Klhl17 Klhl18 Klhl20 Klhl28 Klhl38 Kmo Kmt2d Kmt5b Knop1 Kpna2 Kpna3 Kpna6 Kptn Kremen2 Krit1 Krt18 Krt222 Krt23
Krtcap3 Ksr1 Kxd1 Lactb2 Lad1 Lamc2 Lamc3 Lamp2 Lamtor3 Lamtor5 Lancl1 Lap3 Larp4b Lasp1 Lats1 Lbr Lcp1 Ldah Ldha Ldlrap1 Lemd2 Lemd3 Leng9 Letm2 Lfng
Lgals3bp Lgals8 Lgalsl Lgr4 Lhfpl2 Lhpp Lig1 Lig4 Limk1 Limk2 Lims1 Lin37 Lin54 Liph Llph Lmbr1l Lmnb1 Lmo7 Lnpk Lnx1 Lonp1 Lonp2 Lpar6 Lpcat4 Lrba
Lrch3 Lrig1 Lrig2 Lrp1 Lrp10 Lrp1b Lrp6 Lrpprc Lrr1 Lrrc1 Lrrc14 Lrrc18 Lrrc27 Lrrc28 Lrrc40 Lrrc41 Lrrc46 Lrrc49 Lrrc51 Lrrc57 Lrrc8b Lrrc8c Lrrc8d Lrrfip1 Lrrk1
Lrwd1 Lsm2 Lsm3 Lsm5 Lsm6 Lsm7 Lsm8 Lsr Lss Ltbp1 Ltbr Ltn1 LTO1 Luc7l Luc7l2 Luc7l3 Ly6g5b Ly6g6c Lyar Lyrm4 Lyrm7 Lyset Lysmd1 Lzic Lztfl1
Lzts2 Lzts3 M6pr Maco1 Macrod2 Mad1l1 Mad2l1bp Madd Maea Mafg Maged1 Magi1 Magi3 Magoh Magohb Maip1 Mak16 Malsu1 Maml1 Maml3 Mamstr Man1b1 Manba Map1lc3b Map2k2
Map2k5 Map2k7 Map3k14 Map3k7 Map4k1 Map7d1 Mapk1 Mapk1ip1 Mapk1ip1l Mapk6 Mapk7 Mapkap1 Mapkapk3 Mapkapk5 Mapkbp1 Marchf8 Marcksl1 Marf1 Mark2 Mark3 Mars1 Mars2 Marveld3 Mas1 Mastl
Mat2b Mau2 Mavs Mbd2 Mbd3 Mbd4 Mblac2 Mbtd1 Mbtps1 Mbtps2 Mcat Mccc1 Mcee Mcf2l Mcfd2 Mcl1 Mcm3 Mcm3ap Mcm7 Mcm8 Mcmbp Mcts1 Mcts2 Mcur1 Mdfic
Mdh1 Mdh1b Mdh2 Mdm2 Me1 Me2 Mecr Med10 Med13 Med14 Med15 Med16 Med17 Med18 Med22 Med25 Med26 Med27 Med28 Med4 Med6 Med8 Med9 Mef2a Megf8
Meig1 Meis1 Meis2 Men1 Mepce Mesd Metap2 Metrnl Mettl1 Mettl14 Mettl15 Mettl22 Mettl25b Mettl28 Mettl3 Mettl6 Mettl8 Mettl9 Mfap1a Mfap1b Mfap3 Mfap3l Mff Mfhas1 Mfn1
Mfn2 Mfsd1 Mfsd11 Mfsd12 Mfsd6 Mfsd6l Mgat1 Mgat5 Mgme1 Mgst3 Mia2 Mib1 Mib2 Mical2 Micos13 Micu1 Mid2 Mief2 Mien1 Mier1 Mif4gd Mill1 Mindy2 Mindy3 Mipep
Mipol1 Mis12 Mis18a Mis18bp1 Misp Mkln1 Mknk2 Mkrn1 Mkrn3 Mlf2 Mlh3 Mllt1 Mllt11 Mlph Mlxip Mlycd Mmachc Mmadhc Mmgt1 Mms22l Mnat1 Mnd1 Moap1 Mob4 Mocs3
Mok Mon1b Mon2 Morc2a Morc3 Morf4l1 Morn1 Morn5 Mov10 Mpc1 Mpg Mphosph10 Mphosph6 Mphosph8 Mpnd Mprip Mpv17l2 Mpzl1 Mras Mreg Mrfap1 Mrgbp Mrm3 Mrpl10 Mrpl11
Mrpl12 Mrpl13 Mrpl15 Mrpl18 Mrpl19 Mrpl20 Mrpl21 Mrpl22 Mrpl27 Mrpl28 Mrpl3 Mrpl32 Mrpl33 Mrpl34 Mrpl35 Mrpl36 Mrpl39 Mrpl44 Mrpl49 Mrpl50 Mrpl52 Mrpl54 Mrpl58 Mrpl9 Mrps12
Mrps14 Mrps16 Mrps17 Mrps18a Mrps18c Mrps2 Mrps21 Mrps23 Mrps33 Mrps7 Mrps9 Mrrf Mrs2 Mrto4 Msh6 Msi1 Msl1 Msl2 Msl3l2 Mslnl Msmo1 Msto1 Mt-Cyb Mt1 Mt2
Mta2 Mtarc1 Mtarc2 Mtbp Mtch1 Mtf1 Mtfr1 Mtfr1l Mtfr2 Mtg1 Mtg2 Mthfsd Mtif2 Mtif3 Mtln Mtmr10 Mtmr12 Mtmr14 Mtmr2 Mtmr3 Mtmr4 Mtmr9 Mtnd4 Mtnd4l Mto1
Mtpap Mtpn Mtrr Mul1 Mus81 Mutyh Mvb12a Mx1 Mx2 Mybbp1a Mycbp Mycbp2 Mycl Mycn Myl12b Myl6b Mynn Myo10 Myo18a Myo9b Mypop Mzt2 N4bp2l1 Naa15 Naa20
Naa40 Naa60 Nab1 Nabp2 Nadk Nadk2 Nae1 Naf1 Naglu Nagpa Nampt Nans Nap1l4 Napepld Napg Nat10 Nat8f1 Nat9 Natd1 Nav2 Naxd Nbas Nbea Nbeal2 Ncapg
Ncbp1 Ncbp2 Ncbp2as2 Ncbp3 Ncdn Nceh1 Nck2 Nckap1 Ncoa4 Ncoa5 Ncoa7 Ncstn Ndel1 Ndfip2 Ndor1 Ndrg1 Ndrg3 Ndufa1 Ndufa10 Ndufa11 Ndufa13 Ndufa5 Ndufa6 Ndufa8 Ndufa9
Ndufab1 Ndufaf4 Ndufaf5 Ndufaf7 Ndufb10 Ndufb3 Ndufb4 Ndufb6 Ndufc1 Ndufc2 Ndufs1 Ndufs2 Ndufs3 Ndufs4 Ndufs5 Ndufs7 Ndufs8 Ndufv1 Ndufv2 Necap1 Nectin2 Nectin3 Nectin4 Neil1 Nek1
Nek3 Nek4 Nek9 Nelfb Nelfcd Nelfe Nemf Nemp2 Net1 Neu1 Neurl2 Neurl3 Neurl4 Nf1 Nf2 Nfatc2 Nfe2l1 Nfia Nfic Nfil3 Nfkb1 Nfkbil1 Nfu1 Nfxl1 Nfyc
Ngdn Ngrn Nhsl1 Niban3 Nicn1 Nid2 Nifk Nin Nip7 Nipsnap3b Nisch Nit1 Nkapd1 Nkiras2 Nkrf Nktr Nle1 Nmbr Nme1 Nme5 Nme6 Nme7 Nmnat1 Nmnat3 Nmt2
Noa1 Nob1 Noc2l Noc4l Nod2 Nol10 Nol4 Nol6 Nolc1 Nomo1 Nop10 Nop14 Nop53 Nop58 Nosip Notch1 Nprl2 Nprl3 Nptn Nptx2 Nr1h2 Nr1h3 Nr2c2ap Nr2f6 Nr6a1
Nrarp Nrbp1 Nrde2 Nrep Nrg1 Nrg4 Nrip1 Nrm Nsfl1c Nsl1 Nsmaf Nsmce3 Nsmce4a Nsun4 Nsun5 Nsun6 Nt5c3 Nuak1 Nuak2 Nubp2 Nubpl Nucb1 Nucks1 Nudcd2 Nudt1
Nudt16 Nudt19 Nudt6 Nudt8 Nudt9 Nuf2 Nufip1 Numb Nup133 Nup153 Nup155 Nup205 Nup214 Nup42 Nup43 Nup50 Nup58 Nup85 Nupr1 Nus1 Nutf2 Nutm1 Nxf1 Nxt1 Oaf
Oas3 Oasl2 Oaz2 Obi1 Odad1 Odad3 Odc1 Odf2l Oga Ogdh Ogfr Ogt Opa1 Opn1sw Or10aa1 Or5k8 Orai1 Orc1 Orc3 Orc5 Orc6 Orm1 Orm3 Ormdl1 Ormdl3
Osbp Osbpl10 Osbpl2 Osbpl8 Osbpl9 Ost4 Otud1 Otud4 Otud6b Otud7b Ovca2 Ovol2 Oxsm P3h1 P4ha2 P4hb Pabir1 Pabpc1 Pabpc4 Pabpn1 Pacrgl Pafah1b3 Pafah2 Pagr1a Pagr1b
Paip2 Paip2b Pak4 Pakap Palb2 Pals1 Pam Pam16 Pank3 Pank4 Papolg Papss1 Paqr7 Pard3 Pard6a Pard6b Parg Park7 Parl Parp10 Parp11 Parp6 Pars2 Pask Pate14
Pate2 Patj Patl1 Patz1 Paxbp1 Paxip1 Paxx Pbdc1 Pbk Pbrm1 Pcbp1 Pcbp2 Pccb Pcdh7 Pcdhgc4 Pcgf1 Pcgf3 Pcgf5 Pcgf6 Pcif1 Pcm1 Pcmt1 Pcmtd1 Pcna Pcnp
Pcyt1a Pdcd2 Pdcd2l Pdcd5 Pdcd6ip Pdcd7 Pde12 Pde4b Pde8a Pdgfa Pdlim2 Pdlim5 Pdp1 Pdp2 Pdrg1 Pdss1 Pdss2 Pdxdc1 Pdzd2 Pdzd7 Pea15a Pebp1 Pelo Pelp1 Pemt
Per1 Per2 Pes1 Pet100 Pet117 Pex11b Pex12 Pex26 Pex3 Pfas Pfdn1 Pfdn2 Pfkfb4 Pfkm Pfn4 Pgd Pgk1 Pgls Pgm2l1 Pgp Pgrmc2 Pgs1 Phactr3 Phactr4 Phb1
Phb2 Phc3 Phf1 Phf11 Phf14 Phf7 Phgdh Phip Phkb Phkg2 Phospho2 Phtf1 Phtf2 Pi4ka Pi4kb Pias4 Picalm Pick1 Pierce2 Piezo1 Pigb Pigc Pigh Pigk Pigm
Pigo Pigq Pigs Pigu Pih1d2 Pik3c3 Pik3ca Pik3cb Pik3r3 Pikfyve Pinx1 Pip4k2b Pip4k2c Pip4p1 Pip5k1a Pisd Pithd1 Pitpnb Pitpnc1 Pitrm1 Pkd1 Pkd2l2 Pkig Pkm Pkmyt1
Pkn2 Pkp1 Pla1a Pla2g6 Plaa Plag1 Plagl1 Plcb4 Pld2 Pld3 Plek Plekha1 Plekha4 Plekha6 Plekhb1 Plekhg1 Plekhg3 Plekhm3 Plekhs1 Plgrkt Plin3 Plp2 Plpbp Plpp1 Plpp5
Plrg1 Plxnb2 Plxnd1 Pmel Pmf1 Pmm1 Pmm2 Pms1 Pms2 Pnkd Pnkp Pnn Pno1 Pnp Pnpla2 Pnpla8 Poc5 Pofut2 Pogk Poglut1 Poglut3 Pogz Pola2 Pold1 Pold3
Pold4 Poldip2 Poldip3 Pole Pole3 Polr1b Polr1c Polr1f Polr1g Polr1h Polr1has Polr2b Polr2c Polr2f Polr2g Polr2i Polr2j Polr2k Polr2l Polr2m Polr3a Polr3b Polr3c Polr3e Polr3f
Polr3g Polr3gl Polr3k Polrmt Pom121 Pomp Pomt1 Pop1 Pop4 Pop5 Pop7 Popdc2 Pot1a Pou5f1 Ppa1 Ppan Ppcdc Ppef2 Ppfibp1 Ppia Ppig Ppih Ppil2 Ppl Ppm1h
Ppm1l Ppp1ca Ppp1cb Ppp1cc Ppp1r11 Ppp1r12b Ppp1r13l Ppp1r15b Ppp1r18 Ppp1r2 Ppp1r21 Ppp1r35 Ppp1r37 Ppp1r7 Ppp1r8 Ppp2r2d Ppp2r5a Ppp2r5e Ppp3ca Ppp3r1 Ppp4c Ppp4r3a Ppp4r3b Ppp5c Ppp6c
Ppp6r3 Pprc1 Ppwd1 Praf2 Prc1 Prcc Prdm15 Prdm4 Prdx3 Prdx5 Prdx6 Preb Prelid1 Prelid3b Primpol Prkab1 Prkacb Prkag2 Prkar1b Prkcd Prkch Prkci Prkcsh Prkrip1 Prkx
Prmt5 Prmt7 Prodh Prom2 Prpf18 Prpf19 Prpf31 Prpf4 Prpf4b Prpsap1 Prr14l Prrc2c Prrg2 Prss16 Prxl2b Psap Psenen Psip1 Psma1 Psma2 Psmb2 Psmb3 Psmb4 Psmb6 Psmb7
Psmb8 Psmc1 Psmc2 Psmc4 Psmd1 Psmd12 Psmd13 Psmd2 Psmd3 Psmd4 Psmd6 Psmd7 Psmd8 Psmd9 Psme4 Psmf1 Psmg2 Psmg3 Psmg4 Psors1c2 Pspc1 Psph Pstk Ptcd1 Ptdss2
Ptges3 Ptges3l Ptk2b Ptpn1 Ptpn12 Ptpn13 Ptpn21 Ptpn22 Ptpn3 Ptpn4 Ptpn6 Ptpn9 Ptrh1 Pts Pttg1 Pum1 Pus1 Pwp1 Pwp2 Pwwp2a Pxylp1 Pycard Pygo2 Pyroxd1 Qars1
Qtgal Qtman Qtrt1 Qtrt2 R3hcc1l Rab15 Rab1b Rab21 Rab24 Rab25 Rab32 Rab33b Rab3gap1 Rab44 Rab4b Rab5c Rab6a Rab7 Rab8b Rabac1 Rabgap1l Rabggta Rabggtb Rabif Rabl3
Rabl6 Rad1 Rad18 Rad21 Rad51 Rad51c Rad54b Rad54l2 Rad9a Rad9b Rae1 Rala Ralgapa2 Ralgapb Ralgds Ralgps2 Raly Ramac Ranbp6 Rap1gds1 Rapgef6 Rarg Rars1 Rars2 Rasa1
Rasal2 Rasd1 Rasd2 Rasgef1a Rasl10b Rassf10 Rassf3 Rassf6 Rassf7 Rb1 Rb1cc1 Rbak Rbbp5 Rbbp6 Rbbp7 Rbbp8 Rbbp8nl Rbck1 Rbm12 Rbm12b2 Rbm15b Rbm17 Rbm18 Rbm19 Rbm25
Rbm26 Rbm27 Rbm33 Rbm34 Rbm38 Rbm39 Rbm43 Rbm45 Rbm5 Rbm6 Rbm7 Rbm8a Rbms2 Rbmx2 Rbpj Rbpms Rbsn Rc3h1 Rc3h2 Rcan1 Rcbtb1 Rcbtb2 Rcc2 Rcl1 Rdh10
Recql4 Recql5 Reep4 Rela Relb Rell1 Relt Repin1 Rer1 Rere Retn Retreg3 Rev3l Rex1bd Rfc4 Rfk Rft1 Rfx3 Rfxank Rfxap Rgl1 Rgp1 Rgs19 Rgs3 Rgs5
Rhbdd1 Rhbdd3 Rhbdl2 Rhoa Rhobtb1 Rhobtb2 Ric8a Rigi Rilpl2 Rin2 Riox1 Riox2 Ripk1 Ripk2 Rlim Rmc1 Rmdn3 Rmnd5b Rnaseh1 Rnaseh2a Rnaseh2b Rnasek Rnd3 Rnf10 Rnf103
Rnf11 Rnf111 Rnf113a1 Rnf113a2 Rnf115 Rnf123 Rnf126 Rnf128 Rnf13 Rnf130 Rnf145 Rnf149 Rnf157 Rnf166 Rnf169 Rnf170 Rnf185 Rnf186 Rnf19a Rnf213 Rnf215 Rnf25 Rnf4 Rnf41 Rnf44
Rnf7 Rnf8 Rnft2 Rngtt Rnh1 Rnpc3 Ro60 Rock1 Ropn1l Rpa1 Rpa3 Rpe Rpf1 Rpf2 Rpgrip1l Rph3al Rpia Rpl11 Rpl13a Rpl17 Rpl18 Rpl19 Rpl21 Rpl22 Rpl22l1
Rpl23 Rpl23a Rpl24 Rpl26 Rpl28 Rpl29 Rpl31 Rpl32 Rpl36 Rpl36a Rpl37a Rpl38 Rpl5 Rpl6 Rpl7a Rplp1 Rpn2 Rpp14 Rpp38 Rprd1b Rps10 Rps16 Rps17 Rps19bp1 Rps2
Rps20 Rps21 Rps26 Rps29 Rps3 Rps3a1 Rps6 Rps6ka2 Rps6kb1 Rps6kb2 Rps7 Rps8 Rps9 Rpsa Rptn Rptor Rpusd2 Rpusd4 Rragc Rrbp1 Rrm1 Rrp15 Rrp8 Rsad1 Rsad2
Rsf1 Rsl1 Rsl1d1 Rsl24d1 Rsrc1 Rsu1 Rtca Rtcb Rtel1 Rtf2 Rtkn Rtl6 Rtn4 Rtp4 Rtraf Rubcn Rufy1 Rundc1 Ruvbl1 Rwdd1 Rwdd2b Rwdd3 Rxrb S100a3 S100g
Sac3d1 Sack1f Sack1g Sacs Sae1 Samd9l Samhd1 Sap30 Sap30bp Sar1b Sart1 Sart3 Sass6 Satb2 Saxo6 Sbds Sbf1 Sbf2 Sbno1 Sc5d Scaf1 Scap Scarb2 Scfd2 Sclt1
Scly Scmh1 Scml4 Scnm1 Scnn1g Sco1 Sco2 Scoc Scp2 Scpep1 Scrib Scrn3 Scyl3 Sdad1 Sdc4 Sde2 Sdf4 Sdha Sdhaf2 Sdhaf3 Sdhaf4 Sdhb Sdhd Sdk2 Sec13
Sec14l1 Sec16a Sec16b Sec22b Sec23a Sec23b Sec23ip Sec24a Sec24d Sec61a1 Sec61a2 Sec61b Seh1l Sel1l3 Selenof Selenot Sema3b Sema3f Sema4b Sema4d Sema6d Senp1 Senp2 Senp5 Senp7
Sepsecs Septin9 Serac1 Serbp1 Serf1 Serhl Serinc1 Serinc3 Serp1 Serpina3g Serpinb10 Serpinb6a Serpinb6b Serpinb9 Serpine1 Sertad1 Sesn3 Set Setbp1 Setd1b Setd2 Setd5 Setd7 Setx Sf3a1
Sf3a3 Sf3b1 Sf3b2 Sf3b3 Sfrp1 Sfswap Sft2d2 Sfxn2 Sfxn3 Sfxn5 Sgf29 Sgms1 Sgms2 Sgo1 Sgo2 Sgpl1 Sgpp1 Sgsm3 Sgta Sh2b1 Sh2d3c Sh2d4b Sh3bgrl2 Sh3bp4 Sh3bp5
Sh3glb1 Shank2 Shb Shld1 Shprh Shroom2 Siae Sidt1 Sik3 Sike1 Sil1 Sin3b Sipa1l1 Sipa1l3 Sir2l1 Sirt3 Six1 Six2 Six4 Six5 Skic2 Skic3 Skic8 Skint10 Skint11
Skint2 Skint3 Skint7 Skint8 Slain1 Slain2 Slamf7 Slamf8 Slc12a7 Slc15a4 Slc16a5 Slc16a9 Slc17a4 Slc18a1 Slc19a2 Slc24a3 Slc25a16 Slc25a19 Slc25a23 Slc25a25 Slc25a27 Slc25a3 Slc25a4 Slc25a46 Slc25a48
Slc25a53 Slc26a2 Slc27a2 Slc29a3 Slc2a1 Slc30a5 Slc30a7 Slc30a9 Slc31a1 Slc35a1 Slc35a5 Slc35c1 Slc35f5 Slc35h1 Slc37a3 Slc38a1 Slc38a10 Slc38a12 Slc38a6 Slc39a10 Slc39a11 Slc39a3 Slc39a6 Slc39a7 Slc39a8
Slc39a9 Slc3a2 Slc43a2 Slc44a2 Slc44a3 Slc46a2 Slc49a4 Slc4a1ap Slc4a2 Slc4a8 Slc5a6 Slc5a9 Slc60a2b Slc67a1 Slc67a2 Slc68a1 Slc68a2 Slc71a2 Slc7a1 Slc7a6os Slc9a8 Slco2a1 Slf2 Slfn2 Slirp
Slmap Sltm Slu7 Slx4 Slx9 Smad1 Smad3 Smad4 Smad6 Smad7 Smap1 Smap2 Smarca4 Smarcad1 Smarcal1 Smarcd2 Smc2 Smc4 Smc6 Smcr8 Smdt1 Smg9 Smim12 Smim14 Smim3
Smim30 Smim8 Smn1 Smpd1 Smpd3 Smpd4 Smpdl3b Smu1 Smurf1 Smurf2 Smyd4 Smyd5 Snap23 Snap29 Snapc1 Snapc2 Snapc5 Snapin Snip1 Snrnp27 Snrnp40 Snrnp70 Snrpa1 Snrpb Snrpb2
Snrpc Snrpd1 Snrpe Snrpg Sntb2 Snu13 Snupn Snx1 Snx10 Snx11 Snx14 Snx15 Snx16 Snx17 Snx18 Snx19 Snx29 Snx5 Snx6 Snx8 Soat2 Socs3 Sod1 Sorcs1 Sos1
Sowahb Sox9 Sp4 Spa17 Spaca6 Spag7 Spast Spata2 Spcs1 Spdl1 Spdye4b Specc1l Spg11 Sphk2 Spink4 Spns1 Spopl Sppl2b Spred2 Spring1 Sprr1a Sprtn Spryd3 Spsb1 Spsb3
Spty2d1 Sra1 Src Srcap Srd5a3 Srebf1 Srfbp1 Srgap2 Srl Srp68 Srrm1 Srsf1 Srsf11 Srsf2 Srsf3 Srsf4 Srsf9 Ss18l2 Ssbp1 Ssbp3 Ssmem1 Ssna1 Sspo Ssr4 Ssrp1
Ssx2ip Stam Stap2 Stard4 Stard7 Stat3 Stat5a Stat5b Steap4 Stim1 Stk10 Stk25 Stk3 Stk32c Stk36 Stk38l Stk4 Stk40 Stmn1 Stoml2 Stox2 Stra6 Stradb Strbp Stt3a
Stx12 Stx18 Stx19 Stx4a Stx8 Stxbp1 Stxbp4 Styk1 Styxl1 Sub1 Sucla2 Suclg1 Suco Suds3 Sugp1 Sugp2 Sult1c2 Sult2b1 Sumo1 Sun2 Supt16 Supt20 Supt4a Supt6 Supt7l
Supv3l1 Surf1 Surf2 Surf6 Susd6 Suv39h2 Swi5 Swt1 Syf2 Syn3 Syncrip Syne2 Synj1 Sys1 Syt12 Syt8 Szt2 Tab1 Tab3 Tacstd2 Taf10 Taf11 Taf12 Taf1a Taf1b
Taf4 Taf6 Taf6l Taf8 Tagap Taldo1 Tamalin Tamm41 Tanc1 Tango2 Tango6 Tank Tas2r138 Tasor Tasor2 Tatdn3 Taz Tbc1d10c Tbc1d13 Tbc1d15 Tbc1d2 Tbc1d20 Tbc1d22a Tbc1d22b Tbc1d25
Tbc1d4 Tbc1d8 Tbca Tbccd1 Tbcd Tbcel Tbck Tbk1 Tbl1x Tbl3 Tbp Tbrg4 Tbx3 Tc2n Tcea1 Tceanc Tcerg1l Tcf19 Tcf25 Tcf4 Tchp Tcof1 Tcp1 Tcta Tctn1
Tdg Tdp2 Tdrd7 Tead3 Tec Tecpr1 Tecpr2 Tef Telo2 Tenm3 Tent2 Tent4a Tent5b Terf1 Terf2 Tex14 Tex2 Tex261 Tex264 Tfam Tfcp2 Tfdp2 Tfg Tfip11 Tfpt
Tgds Tgfb2 Tgif1 Tgs1 Thada Thap11 Thg1l Thnsl1 Thoc1 Thoc2 Thoc3 Thoc6 Thop1 Thrap3 Thumpd1 Thyn1 Tial1 Ticam1 Tifa Tigar Timm10 Timm17a Timm21 Timm22 Timm23
Timm44 Timm50 Timm8b Timm9 Tiprl Tjap1 Tk1 Tkt Tlcd3a Tln1 Tlnrd1 Tlr12 Tlr4 Tm2d1 Tm9sf2 Tm9sf4 Tma16 Tma7 Tmbim4 Tmc5 Tmc6 Tmcc1 Tmcc2 Tmco1 Tmed1
Tmed2 Tmed3 Tmed4 Tmed9 Tmem100 Tmem101 Tmem102 Tmem106b Tmem107 Tmem109 Tmem11 Tmem115 Tmem116 Tmem128 Tmem131 Tmem131l Tmem138 Tmem147 Tmem158 Tmem161b Tmem167 Tmem170b Tmem175 Tmem177 Tmem179b
Tmem18 Tmem183a Tmem184a Tmem186 Tmem19 Tmem192 Tmem198 Tmem203 Tmem208 Tmem209 Tmem214 Tmem217 Tmem219 Tmem222 Tmem223 Tmem229a Tmem229b Tmem237 Tmem248 Tmem258 Tmem260 Tmem267 Tmem270 Tmem39b Tmem50b
Tmem60 Tmem65 Tmem68 Tmem87b Tmf1 Tmie Tmod3 Tmpo Tmprss4 Tmsb10 Tmsb4x Tmtc3 Tmtc4 Tmx1 Tnc Tnfaip1 Tnfaip8l1 Tnfrsf10b Tnfrsf12a Tnfrsf14 Tnfrsf1b Tnfrsf9 Tnfsf13 Tnfsf4 Tnip3
Tnk2 Tnnc1 Tnpo2 Tnrc6a Tnrc6b Tob2 Toe1 Togaram1 Tollip Tomm20 Tomm22 Tomm40 Tomm40l Tomm5 Tomm6 Tomm7 Tomm70a Top2a Top2b Top3a Top3b Topbp1 Tor1a Tor3a Tor4a
Tp63 Tpd52 Tpd52l2 Tpmt Tpp2 Tppp Tprkb Tprn Tpt1 Tra2a Traf1 Trafd1 Trak2 Tram1 Trappc1 Trappc10 Trappc12 Trappc13 Trappc14 Trappc2b Trappc8 Triap1 Trib3 Trim15 Trim17
Trim23 Trim25 Trim26 Trim27 Trim29 Trim34a Trim35 Trim39 Trim41 Trim8 Trip11 Trip12 Trip4 Trir Trit1 Trmt10c Trmt112 Trmt13 Trmt1l Trmt44 Trmt5 Trmt6 Trmt61a Trmt9b Trnt1
Trp53 Trp53bp1 Trp53bp2 Trp53inp1 Trp53inp2 Trpm2 Trpm4 Trpm8 Trps1 Trrap Trub2 Tsacc Tsc22d1 Tsen2 Tsen54 Tsfm Tsg101 Tsga10 Tsn Tsnax Tspan14 Tspan4 Tspoap1 Tssc4 Tssk3
Tstd2 Ttc1 Ttc13 Ttc16 Ttc17 Ttc21a Ttc22 Ttc27 Ttc33 Ttc39a Ttc5 Ttc9c Ttf1 Tti1 Ttk Ttll1 Ttll11 Ttll12 Ttpal Tuba4a Tuba8 Tubb2a Tubd1 Tube1 Tubg1
Tubg2 Tubgcp2 Tubgcp3 Tubgcp5 Tubgcp6 Tufm Txn1 Txndc11 Txndc15 Txndc17 Txndc9 Txnip Txnl1 Tyw1 Tyw2 Tyw3 Tyw5 U2af1 U2af1l4 Uap1l1 Uba1 Uba3 Uba5 Uba52 Ubap2
Ubc Ubd Ube2e3 Ube2f Ube2j2 Ube2k Ube2l3 Ube2v1 Ube2v2 Ube2w Ube2z Ube3c Ubiad1 Ubl7 Ubn1 Ubox5 Ubr4 Ubr5 Ubxn1 Ubxn6 Ubxn7 Ubxn8 Uchl5 Uck2 Ucp2
Uevld Ufl1 Ufsp2 Uggt1 Uhrf2 Ulk1 Ulk2 Umad1 Unc45a Unc50 Upf1 Upf2 Upp1 Uqcc1 Uqcc2 Uqcc4 Uqcc5 Uqcr11 Uqcrc1 Uqcrfs1 Uqcrh Urod Uros Usb1 Usf2
Uso1 Usp12 Usp16 Usp19 Usp2 Usp21 Usp22 Usp27x Usp28 Usp3 Usp32 Usp34 Usp37 Usp39 Usp45 Usp47 Usp48 Usp53 Usp54 Uspl1 Utp14b Utp25 Uvssa Uxs1 Vamp2
Vamp3 Vamp4 Vapa Vasn Vav2 Vcam1 Vcp Vcpip1 Vcpkmt Vdac2 Vgf Vgll4 Vhl Vkorc1 Vma12 Vmac Vnn3 Vpreb1a Vps11 Vps13a Vps18 Vps26b Vps26c Vps29 Vps33a
Vps33b Vps35 Vps35l Vps4b Vps51 Vps53 Vps72 Vps8 Vrk1 Vta1 Vti1a Vwa5a Vwa8 Wac Wars2 Wasf1 Washc1 Washc3 Washc4 Wbp4 Wdfy1 Wdfy2 Wdhd1 Wdr11 Wdr18
Wdr31 Wdr37 Wdr4 Wdr43 Wdr44 Wdr45b Wdr47 Wdr5 Wdr53 Wdr5b Wdr7 Wdr70 Wdr73 Wdr74 Wdr77 Wdsub1 Wfdc2 Wfdc21 Wfs1 Whr1 Wipf2 Wipi2 Wiz Wnt10a Wrap53
Wrap73 Wrnip1 Wsb1 Wsb2 Wtap Wwox Wwp1 Xab2 Xbp1 Xdh Xiap Xkr6 Xkr9 Xpa Xpc Xpo6 Xpo7 Xpot Xrcc2 Xrcc4 Xrcc6 Xrn1 Xtbd1 Ybx1 Yeats4
Yipf1 Yipf3 Yipf5 Yipf6 Yjefn3 Yju2 Ylpm1 Yme1l1 Ythdc1 Ythdf1 Ythdf3 Ywhab Ywhae Ywhah Yy1 Yy2 Zbed4 Zbtb10 Zbtb17 Zbtb18 Zbtb21 Zbtb22 Zbtb35 Zbtb40 Zbtb44
Zbtb45 Zbtb48 Zbtb49 Zbtb6 Zbtb7a Zbtb9 Zc2hc1a Zc3h10 Zc3h12a Zc3h12d Zc3h14 Zc3h15 Zc3h3 Zc3h6 Zc3hav1 Zc3hc1 Zcchc17 Zcchc2 Zcchc4 Zcchc8 Zcwpw1 Zdhhc12 Zdhhc16 Zdhhc21 Zdhhc24
Zdhhc3 Zdhhc4 Zdhhc6 Zdhhc7 Zeb1 Zer1 Zfand2a Zfand3 Zfas1 Zfat Zfhx2 Zfp106 Zfp11 Zfp111 Zfp113 Zfp12 Zfp143 Zfp148 Zfp160 Zfp184 Zfp189 Zfp207 Zfp219 Zfp24 Zfp266
Zfp27 Zfp277 Zfp28 Zfp281 Zfp292 Zfp318 Zfp319 Zfp346 Zfp35 Zfp384 Zfp414 Zfp429 Zfp444 Zfp456 Zfp512 Zfp526 Zfp553 Zfp560 Zfp566 Zfp574 Zfp597 Zfp605 Zfp607b Zfp612 Zfp62
Zfp622 Zfp623 Zfp638 Zfp646 Zfp668 Zfp677 Zfp687 Zfp688 Zfp689 Zfp7 Zfp706 Zfp708 Zfp709 Zfp715 Zfp729a Zfp729b Zfp738 Zfp740 Zfp748 Zfp764 Zfp768 Zfp771 Zfp784 Zfp787 Zfp788
Zfp84 Zfp846 Zfp850 Zfp87 Zfp871 Zfp882 Zfp933 Zfp94 Zfp942 Zfp949 Zfp974 Zfp984 Zfpl1 Zfr Zfyve1 Zfyve19 Zfyve27 Zfyve28 Zhx1 Zkscan17 Zkscan3 Zkscan8 Zmat2 Zmiz1 Zmiz2
Zmpste24 Zmym1 Zmym4 Zmym6 Zmynd19 Znfx1 Zng1 Znhit3 Znhit6 Znrd2 Znrf1 Znrf2 Zpbp2 Zpr1 Zranb1 Zranb2 Zscan12 Zscan2 Zscan21 Zscan25 Zscan26 Zswim8 Zswim9 Zxdc
